Activation of BAD and translocation to mitochondria
Homo sapiens, Harmonizome dataset Reactome Pathways 2024

Link: https://reactome.org/PathwayBrowser/#/R-HSA-111447
Set type: pathway
Association: protein-pathway associations from curated pathways
Measurement: association by literature curation

Genes (15):
- BCL2 (BCL2 apoptosis regulator)
- YWHAG (tyrosine 3-monooxygenase/tryptophan 5-monooxygenase activation protein gamma)
- YWHAQ (tyrosine 3-monooxygenase/tryptophan 5-monooxygenase activation protein theta)
- YWHAZ (tyrosine 3-monooxygenase/tryptophan 5-monooxygenase activation protein zeta)
- AKT1 (AKT serine/threonine kinase 1)
- AKT3 (AKT serine/threonine kinase 3)
- AKT2 (AKT serine/threonine kinase 2)
- YWHAE (tyrosine 3-monooxygenase/tryptophan 5-monooxygenase activation protein epsilon)
- BAD (BCL2 associated agonist of cell death)
- YWHAH (tyrosine 3-monooxygenase/tryptophan 5-monooxygenase activation protein eta)
- YWHAB (tyrosine 3-monooxygenase/tryptophan 5-monooxygenase activation protein beta)
- PPP3CC (protein phosphatase 3 catalytic subunit gamma)
- SFN (stratifin)
- BID (BH3 interacting domain death agonist)
- PPP3R1 (protein phosphatase 3 regulatory subunit B, alpha)
